Organism: Drosophila melanogaster
Source: Gene Ontology annotations
Aspect: biological process
Evidence codes: IDA direct assay; IEA electronic annotation; IMP mutant phenotype

Genes annotated directly (2):
- Irc (Immune-regulated catalase): involved in, IDA PMID:15621536
- Srx (Sulfiredoxin): involved in, IMP PMID:33920774; IEA

Genes annotated directly: involved in, IEA (51):
CG4511, CG4009, Sesn, glob1, Pxn, cd, Gtpx, CG33178, GstO3, Prx4, Trxr1, GstE10, Pxd, CatB, Dld, Mgstl, dj-1beta, Pxt, GstS1, CG42331, GstT1, GstO1, SelT, GstD1, Prx6a,
Cat, CG10211, GstO2, GstD8, se, Prx2, Clic, CG12896, Prx5, Prx6c, CG33177, GstT4, GstD2, GstE7, GstE6, Gpxl, GstT2, Duox, cysu, Prx6b, GstD11, GstT3, Trxr2, DJ-1alpha, Sod2,
Prx3

Further genes annotated to more specific terms (5):
Ccs Prx1 Rsod Sod1 Sod3

GO term: cellular oxidant detoxification
Any process carried out at the cellular level that reduces or removes the toxicity superoxide radicals or hydrogen peroxide.
Identifier: GO:0098869
Parent terms: is a cellular detoxification
Child terms with annotated genes: removal of superoxide radicals (7)
